Panel: Intellectual disability syndromic and non-syndromic (part 8 of 10)
Species: Homo sapiens
Database: PanelApp Australia gene panels (green: diagnostic grade; amber: borderline; red: low evidence)
Description: This panel was created by merging the ID panels used by Genetic Health Queensland and by the Victorian Clinical Genetics Services. Discrepant gene classifications reviewed and resolved by Chirag Patel and Zornitza Stark. This is a consensus panel used by VCGS, GHQ and RMH. This panel has been compared against the Genomics England PanelApp Intellectual Disability panel, and all discrepancies have been resolved, with reciprocal reviews provided to Genomics England, 11/3/2020.
Parent terms: is a Neurology and neurodevelopmental disorders

Genes on the panel, continued:
- MBOAT7: green, (biallelic; Intellectual disability MIM#617188) PMID:33335874 PMID:32645526
- SERAC1 (serine active site containing 1): green, (biallelic; 3-methylglutaconic aciduria with deafness, encephalopathy, and Leigh-like syndrome (MEGDEL), MIM#614739) PMID:24741715 PMID:37711114
- FERRY3: green, (biallelic; Intellectual developmental disorder, autosomal recessive 66 MIM#618221) PMID:34967075 PMID:31334606
- PYCR1: green, (biallelic; Cutis laxa, autosomal recessive, type IIB, MIM# 612940; Cutis laxa, autosomal recessive, type IIIB, MIM# 614438) PMID:19648921 PMID:4076251
- SLC1A3 (solute carrier family 1 member 3): red, (monoallelic; Episodic ataxia, type 6, MIM#612656)
- NUBP2: amber, (biallelic; Neurodevelopmental disorder, MONDO:0700092) PMID:39867373
- DNAJC19 (DnaJ heat shock protein family (Hsp40) member C19): green, (biallelic; 3-methylglutaconic aciduria type 5 MONDO:0012435)
- MAB21L2: green, (monoallelic; Microphthalmia/coloboma and skeletal dysplasia syndrome, MIM# 615877) PMID:24906020 PMID:25719200
- POMGNT2: green, (biallelic; myopathy caused by variation in POMGNT2 MONDO:0700069)
- PIBF1: green, (biallelic; Joubert syndrome 33, OMIM #617767) PMID:26167768 PMID:30858804
- BORCS8: green, (biallelic; Neurodegeneration, infantile-onset, with optic atrophy and brain abnormalities, MIM# 620987) PMID:38128568
- GTPBP1 (GTP binding protein 1): green, (biallelic; Neurodevelopmental disorder with characteristic facial and ectodermal features and tetraparesis 1, MIM# 620888) PMID:38118446
- MCM3AP: green, (biallelic; Peripheral neuropathy, autosomal recessive, with or without impaired intellectual development, MIM#618124) PMID:24123876 PMID:28633435
- REPS2: amber, (x-linked; complex neurodevelopmental disorder MONDO:0100038; Cerebral palsy HP:0100021)
- ITPR1: green, (monoallelic; aniridia-cerebellar ataxia-intellectual disability syndrome MONDO:0008795; spinocerebellar ataxia type 29 MONDO:0007298) PMID:27108797 PMID:27108798
- TXNL4A: red, (biallelic; Burn-McKeown syndrome, MIM# 608572)
- MAX: green, (monoallelic; Polydactyly-macrocephaly syndrome, MIM# 620712) PMID:38141607
- BBS1: green, (biallelic; Bardet-Biedl syndrome 1 MONDO:0008854) PMID:12118255 PMID:12677556
- PPM1D: green, (monoallelic; Jansen de Vries syndrome (MIM #617450)) PMID:28343630 PMID:31916397
- EIF3K: amber, (biallelic; EIF3K-related neurodevelopmental disorder,  MONDO:0700092) PMID:40219605
- ETS1: red, (monoallelic; Neurodevelopmental disorder, MONDO:0700092, ETS1-related) PMID:31160359
- USP9X: green, (x-linked; Intellectual developmental disorder 99 MIM#300919; syndromic, female-restricted Intellectual developmental disorder 99 MIM#300968) PMID:31443933 PMID:26833328
- PDE4D: green, (monoallelic; Acrodysostosis 2, with or without hormone resistance, MIM# 614613) PMID:22464250 PMID:22464252
- SLC25A1: green, (biallelic; Combined D-2- and L-2-hydroxyglutaric aciduria MIM#: 615182, MONDO:0014072; Myasthenic syndrome, congenital, 23, presynaptic, MIM#618197, MONDO:0032596) PMID:31527857 PMID:26870663
- BAIAP2: green, (monoallelic; Developmental and epileptic encephalopathy 120, MIM# 621468) PMID:41133935 PMID:38149472
- CEP104: green, (biallelic; Joubert syndrome 25, MIM# 616781; MONDO:0014770) PMID:26477546 PMID:34196201
- GMNN: amber, (monoallelic; Meier-Gorlin syndrome 6, MIM#	616835) PMID:26637980
- NRCAM: green, (biallelic; Neurodevelopmental disorder with neuromuscular and skeletal abnormalities, MIM# 619833)
- PSPH: green, (biallelic; Phosphoserine phosphatase deficiency MIM#614023) PMID:37347880
- TOGARAM1: green, (biallelic; Joubert syndrome 37, MIM# 619185) PMID:32747439 PMID:32453716
- B3GLCT: green, (biallelic; Peters Plus Syndrome (MIM 261540); Peters anomaly) PMID:20301637 PMID:16909395
- INTS1: green, (biallelic; Neurodevelopmental disorder with cataracts, poor growth, and dysmorphic facies, MIM# 618571) PMID:28542170 PMID:30622326
- FRA10AC1 (FRA10A associated CGG repeat 1): green, (biallelic; Neurodevelopmental disorder with growth retardation, dysmorphic facies, and corpus callosum abnormalities, MIM# 620113) PMID:34694367
- COX6B1: red, (biallelic; Mitochondrial complex IV deficiency, nuclear type 7, MIM# 619051) PMID:18499082 PMID:24781756
- NBN: amber, (biallelic; Nijmegen breakage syndrome, MIM# 251260)
- ZNF526: green, (biallelic; Dentici-Novelli neurodevelopmental syndrome, MIM# 619877) PMID:21937992 PMID:25558065
- TRIT1: green, (biallelic; Combined oxidative phosphorylation deficiency 35, MIM#617873) PMID:32088416 PMID:24901367
- TMEM63C: green, (biallelic; Spastic paraplegia 87, autosomal recessive, MIM# 619966)
- PDS5B: green, (monoallelic; Neurodevelopmental disorder, MONDO:0700092, PDS5B-related) PMID:41810376 PMID:42431198
- PRICKLE2: amber, (monoallelic; Neurodevelopmental disorder MONDO:0700092, PRICKLE2-related) PMID:34092786 PMID:21276947
- CHRM1: amber, (monoallelic; Neurodevelopmental delay; intellectual disability) PMID:34212451 PMID:31981491
- SLC30A9: green, (biallelic; Birk-Landau-Perez syndrome	(MIM#617595)) PMID:37041080
- TCN2: green, (biallelic; Transcobalamin II deficiency, 275350) PMID:19373259 PMID:32841161
- KIF14: green, (biallelic; Microcephaly 20, primary, autosomal recessive, MIM# 617914; Meckel syndrome 12, MIM# 616258) PMID:28892560 PMID:29343805
- RBFOX3: red, (monoallelic; Neurodevelopmental disorder (MONDO:0700092), RBFOX3-related) PMID:35951651 PMID:36117209
- L1CAM: green, (x-linked; L1 syndrome MONDO:0017140)
- ATP5MK: amber, (biallelic; Mitochondrial complex V (ATP synthase) deficiency, nuclear type 6 MIM#618683) PMID:29917077 PMID:30240627
- CNNM2: green, (both monoallelic and biallelic (but biallelic mutations cause a more severe disease form); Hypomagnesemia 6, renal MIM#613882; Hypomagnesemia, seizures, and mental retardation MIM#616418) PMID:34604137 PMID:35170241
- EN2: red, (monoallelic; Complex neurodevelopmental disorder,  MONDO:0100038)
- AGMO: green, (biallelic; Neurodevelopmental disorder, MONDO:0700092, AGMO-related) PMID:31555905 PMID:27000257
- IKZF2: amber, (monoallelic; Immunodysregulation, craniofacial anomalies, hearing impairment, athelia, and developmental delay, MIM# 621234) PMID:37316189
- MT-TS2: green, (mitochondrial; Mitochondrial disease (MONDO:0044970), MT-TS2-related) PMID:9792552 PMID:10090882
- SLC39A4: red, (biallelic; Acrodermatitis enteropathica; OMIM #201100)
- DNAH14: red, (biallelic; Neurodevelopmental disorder (MONDO#0700092), DNAH14-related)
- HS6ST2: green, (x-linked; X-linked syndromic intellectual disability MONDO:0020119) PMID:40686562 PMID:30471091
- PIK3C2A: green, (biallelic; Oculoskeletodental syndrome, 618440) PMID:31034465
- HID1: green, (biallelic; Developmental and epileptic encephalopathy 105 with hypopituitarism MIM#619983) PMID:33999436
- ARF3: green, (monoallelic; Neurodevelopmental disorder (MONDO:0700092), ARF3-related; Global developmental delay) PMID:34346499 PMID:36369169
- SETD1A: green, (monoallelic; Epilepsy, early-onset, with or without developmental delay, MIM# 618832; Neurodevelopmental disorder with speech impairment and dysmorphic facies, MIM# 619056) PMID:31197650 PMID:32346159
- SOX3: amber, (x-linked; Mental retardation, X-linked, with isolated growth hormone deficiency, MIM#300123; Panhypopituitarism, X-linked, MIM#312000) PMID:29175558 PMID:30125608
- GPN2: amber, (biallelic; complex neurodevelopmental disorder MONDO:0100038; Perrault syndrome)
- RBBP8: green, (biallelic; Jawad syndrome, MIM#251255; Seckel syndrome 2, MIM#606744) PMID:30561437 PMID:34270086
- TRAK1: green, (biallelic; Epileptic encephalopathy, early infantile, 68, MIM# 618201) PMID:28940097 PMID:28364549
- SELENOI: green, (biallelic; Spastic paraplegia 81, autosomal recessive, MIM# 618768) PMID:28052917 PMID:39806532
- SYNGAP1 (synaptic Ras GTPase activating protein 1): green, (monoallelic; Intellectual disability, autosomal dominant 5 (MIM # 612621)) PMID:26079862
- ATAD1 (ATPase family AAA domain containing 1): green, (biallelic; Hyperekplexia 4, MIM#618011) PMID:28180185
- LAMA2 (laminin subunit alpha 2): green, (biallelic; Muscular dystrophy, congenital, merosin deficient or partially deficient, 607855; Muscular dystrophy, limb-girdle, autosomal recessive 23, MIM#618138) PMID:30055037
- PHKG2: red, (biallelic; Glycogen storage disease IXc, MIM#613027)
- MGME1: red, (biallelic; Mitochondrial DNA depletion syndrome 11; OMIM#615084)
- ZBTB11: green, (biallelic; Intellectual developmental disorder, autosomal recessive 69; OMIM #618383) PMID:29893856
- FAAH2: red, (x-linked; Neurodevelopmental disorder, MONDO:0700092, FAAH2-related) PMID:25885783 PMID:40744325
- ASPNAT (aspartate N-acetyltransferase): red, (biallelic; N-acetylaspartate deficiency - MIM#614063) PMID:11310630 PMID:19807691
- CRIPTO: red, (monoallelic; Congenital nervous system disorder, MONDO:0002320, TDGF1-related)
- TM2D3: green, (biallelic; Neurocardiorenal malformation syndrome, MIM# 621379) PMID:40449487
- GABBR1: green, (monoallelic; Neurodevelopmental disorder with language delay and variable cognitive abnormalities, MIM#620502) PMID:36103875
- RBM8A: red, (biallelic; Thrombocytopenia-absent radius syndrome, MIM#274000)
- VLDLR: green, (biallelic; cerebellar ataxia, intellectual disability, and dysequilibrium syndrome 1 MONDO:0024542) PMID:20301729
- PSAT1: amber, (biallelic; Phosphoserine aminotransferase deficiency, MIM# 610992; Neu-Laxova syndrome 2, MIM# 616038) PMID:26960553 PMID:17436247
- CENPF: green, (biallelic; Stromme syndrome (MIM#243605)) PMID:35488810 PMID:31953238
- AGO2: green, (monoallelic; Lessel-Kreienkamp syndrome (LESKRES), MIM#619149; Intellectual disability) PMID:33199684
- SF3B3: green, (monoallelic; Neurodevelopmental disorder, MONDO:0700092, SF3B3-related) PMID:41709284
- DIPK2A (divergent protein kinase domain 2A): red, (unknown)
- VAMP1: red, (both monoallelic and biallelic; Spastic ataxia 1, autosomal dominant, OMIM #108600; Myasthenic syndrome, congenital, 25, OMIM #618323)
- CP: red, (biallelic; Aceruloplasminaemia, MIM#604290)
- PIGP: green, (biallelic; Epileptic encephalopathy, early infantile, 55, 617599) PMID:28334793 PMID:31139695
- TRNT1: green, (biallelic; Retinitis pigmentosa and erythrocytic microcytosis, OMIM #616959; Sideroblastic anemia with B-cell immunodeficiency, periodic fevers, and developmental delay, O) PMID:23553769
- PIGV (phosphatidylinositol glycan anchor biosynthesis class V): green, (biallelic; Hyperphosphatasia with mental retardation syndrome 1, MIM# 239300, MONDO:0009398) PMID:20802478 PMID:22315194
- ABCD4: green, (biallelic; Methylmalonic aciduria and homocystinuria, cblJ type, MIM# 614857) PMID:22922874 PMID:31113616
- PRMT1: green, (monoallelic; Neurodevelopmental disorder, MONDO:0700092, PRMT1-related) PMID:39937650
- TRIM8: green, (monoallelic; Focal segmental glomerulosclerosis and neurodevelopmental syndrome, MIM# 619428; Intellectual disability) PMID:30244534 PMID:27346735
- SPAST: red, (monoallelic; Spastic paraplegia 4, autosomal dominant, MIM# 182601)
- COX7B: amber, (unknown; Linear skin defects with multiple congenital anomalies 2, MIM#300887) PMID:23122588
- HSD17B4: green, (biallelic; D-bifunctional protein deficiency, AR (MIM#261515); Perrault syndrome 1, AR (MIM#233400)) PMID:27790638
- STN1: amber, (biallelic; Cerebroretinal microangiopathy with calcification and cysts 2, MIM#617341) PMID:32627942 PMID:27432940
- BAZ2B: amber, (monoallelic; Neurodevelopmental disorder, MONDO:0700092, BAZ2B-related) PMID:31999386 PMID:37872713
- ABCC6: red, (biallelic)
- BRSK1: green, (monoallelic; Neurodevelopmental disorder, MONDO:0700092, BRSK1-related) PMID:41035394
- HNRNPD: green, (monoallelic; Complex neurodevelopmental disorder MONDO:0100038, HNRNPD-related) PMID:33057194 PMID:33874999
- TCTN2: green, (biallelic; Joubert syndrome 24, MIM# 616654 MONDO:0014724) PMID:21565611 PMID:25118024
- PI4K2A: green, (biallelic; Neurodevelopmental disorder with hyperkinetic movements, seizures and structural brain abnormalities, MIM# 620732) PMID:30564627 PMID:35880319
- MCM4: red, (biallelic; Immunodeficiency 54; OMIM #609981)
- AP1S2: green, (x-linked; Pettigrew syndrome, MIM# 304340) PMID:17186471 PMID:17617514
- TFE3: green, (x-linked; Intellectual developmental disorder, X-linked, syndromic, with pigmentary mosaicism and coarse facies, MIM# 301066; Intellectual disability) PMID:30595499 PMID:31833172
- MICU1: green, (biallelic; Myopathy with extrapyramidal signs, MIM# 615673) PMID:24336167 PMID:29721912
- NDUFV2: amber, (biallelic; Mitochondrial complex I deficiency, nuclear type 7, MIM#618229) PMID:12754703 PMID:26008862
- ZDHHC9: green, (x-linked; Syndromic X-linked intellectual disability Raymond type MONDO:0010427) PMID:17436253
- GALNT2: green, (biallelic; Congenital disorder of glycosylation) PMID:32293671
- SOX4: green, (monoallelic; Coffin-Siris syndrome 10; OMIM #618506)
- SLC6A19: green, (biallelic; Hartnup disorder, MIM# 234500)
- SRD5A3: green, (biallelic; Congenital disorder of glycosylation, type Iq, MIM#612379; Kahrizi syndrome, MIM# 612713) PMID:32424323
- XPA: green, (biallelic; Xeroderma pigmentosum, group A; OMIM# 278700) PMID:26302748 PMID:25566891
- SMOC1: green, (biallelic; Microphthalmia with limb anomalies, MIM# 206920) PMID:21194678 PMID:21194680
- PAK2: green, (monoallelic; Knobloch 2 syndrome MIM#618458) PMID:33693784 PMID:38894571
- IRF2BPL: green, (monoallelic; Neurodevelopmental disorder with regression, abnormal movements, loss of speech, and seizures, MIM#618088) PMID:30057031
- GNS: green, (biallelic; mucopolysaccharidosis type 3D MONDO:0009658) PMID:31536183 PMID:25851924
- MCOLN1: green, (biallelic; Mucolipidosis IV, MIM# 252650; MONDO:0009653)
- PSMB1: amber, (biallelic; Neurodevelopmental disorder MONDO:0700092, PSMB1-related) PMID:32129449
- LRP2 (LDL receptor related protein 2): green, (biallelic; Donnai-Barrow syndrome, MIM#222448) PMID:17632512
- SLC12A5: green, (biallelic; Developmental and epileptic encephalopathy 34, MIM# 616645) PMID:26333769 PMID:27436767
- TPP1: green, (biallelic; Ceroid lipofuscinosis, neuronal, 2, OMIM #204500; Spinocerebellar ataxia, autosomal recessive 7, OMIM #609270)
- POU3F2: green, (monoallelic; Autism spectrum disorder, NDD, and adolescent-onset obesity; neurodevelopmental disorder MONDO:0700092, POU3F2-related)
- PAX1 (paired box 1): green, (biallelic; Otofaciocervical syndrome 2 with T-cell deficiency, MIM #615560)
- ADAT3: green, (biallelic; Mental retardation, autosomal recessive 36, MIM#615286) PMID:23620220 PMID:26842963
- PAX7: red, (biallelic; Myopathy, congenital, progressive, with scoliosis, MIM# 618578)
- PGAP1 (post-GPI attachment to proteins inositol deacylase 1): green, (biallelic; Neurodevelopmental disorder with dysmorphic features, spasticity, and brain abnormalities, MIM# 615802) PMID:24482476 PMID:24784135
- ATP6V1C1: red, (monoallelic; neurodevelopmental disorder MONDO:0700092, ATP6V1C1-related) PMID:39210597
- BRWD3: green, (x-linked; Intellectual developmental disorder, X-linked 93, MIM # 300659) PMID:17668385 PMID:30628072
- ZRSR2: green, (x-linked; Orofaciodigital syndrome XXI, MIM# 301132)
- MED14 (mediator complex subunit 14): red, (x-linked; Neurodevelopmental disorder (MONDO:0700092), MED14-related)
- KCND2: green, (monoallelic; Neurodevelopmental disorder MONDO:0700092; global developmental delay, HP:0001263) PMID:24501278 PMID:16934482
- MOCS3: amber, (biallelic; Molybdenum cofactor deficiency, type B2, MIM# 621373) PMID:33897766 PMID:28544736
- CACNA1D: green, (monoallelic; Primary aldosteronism, seizures, and neurologic abnormalities, MIM# 615474; intellectual disability) PMID:31921405 PMID:28472301
- SP9: green, (monoallelic; neurodevelopmental disorder MONDO:0700092)
- FZR1: green, (monoallelic; Developmental and epileptic encephalopathy 109, MIM# 620145) PMID:34788397
- PTF1A: green, (biallelic; Pancreatic and cerebellar agenesis, MIM# 609069) PMID:21749365 PMID:10507728
- NEU1: green, (biallelic; Sialidosis, type I and type II, MIM# 256550; MONDO:0009738) PMID:8985184 PMID:9054950
- CNPY3 (canopy FGF signaling regulator 3): green, (biallelic; Epileptic encephalopathy, early infantile, 60 (MIM 617929)) PMID:29394991 PMID:30237576
- SNRPB: green, (monoallelic; Cerebrocostomandibular syndrome, MIM# 117650) PMID:25047197 PMID:25504470
- PPP2R5E: red, (monoallelic; Mendelian neurodevelopmental disorder MONDO:0100500)
- CACNB4: amber, (biallelic; intellectual disability; psychomotor retardation) PMID:32176688
- INSR: red, (biallelic; Leprechaunism, MIM# 246200; Rabson-Mendenhall syndrome, MIM# 262190)
- WSB2: green, (biallelic; Luo-Agrawal neurodevelopmental syndrome, MIM# 621552)
- WDR13: red, (unknown)
- FGF12: green, (monoallelic; Developmental and epileptic encephalopathy 47, MIM# 617166) PMID:32645220 PMID:27164707
- AVP: red, (monoallelic; Diabetes insipidus, neurohypophyseal, MIM#125700)
- NDUFS3: amber, (biallelic; Mitochondrial complex I deficiency, nuclear type 8, MIM#618230) PMID:14729820 PMID:22499348
- GLI2: green, (monoallelic; postaxial polydactyly-anterior pituitary anomalies-facial dysmorphism syndrome MONDO:0014369) PMID:24744436
- ZNF674: red, (x-linked; X-linked intellectual disability MONDO:0100284) PMID:16385466
- ZNF462: green, (monoallelic; Weiss-Kruszka syndrome, OMIM# 618619) PMID:31361404 PMID:28513610
- RAF1: green, (monoallelic; Noonan syndrome 5, MIM# 611553) PMID:17603483 PMID:17603482
- THUMPD1: green, (biallelic; Syndromic disease, MONDO:0002254, THUMPD1-related)
- LRRC45: amber, (biallelic; Neurodevelopmental disorder MONDO:0700092, LRRC45-related) PMID:39638757
- AFF2 (ALF transcription elongation factor 2): green, (x-linked; Intellectual disability, X-linked, FRAXE type 309548) PMID:8334699 PMID:21739600
- MED22 (mediator complex subunit 22): amber, (biallelic; complex neurodevelopmental disorder MONDO:0100038)
- GSX2: green, (biallelic; Diencephalic-mesencephalic junction dysplasia syndrome 2	618646; Intellectual disability) PMID:31412107 PMID:39119454
- PUS3: green, (biallelic; Neurodevelopmental disorder with microcephaly and gray sclerae, MIM# 617051) PMID:30308082 PMID:28454995
- TELO2: green, (biallelic; You-Hoover-Fong syndrome, MIM#616954; Syndromic intellectual disability) PMID:27132593 PMID:28944240
- WARS2: green, (biallelic; Neurodevelopmental disorder, mitochondrial, with abnormal movements and lactic acidosis, with or without seizures, MIM#617710) PMID:29783990 PMID:28236339
- HERC1: green, (biallelic; Macrocephaly, dysmorphic facies, and psychomotor retardation, MIM# 617011) PMID:28323226 PMID:27108999
- DYNC1H1: green, (monoallelic; dyneinopathy MONDO:1040031)
- MED12: green, (x-linked; MED12-related intellectual disability syndrome MONDO:0100000)
- NRDC: green, (biallelic; Neurodevelopmental disorder, MONDO:0700092, NRDC-related) PMID:41449824 PMID:28017472
- CIT: green, (biallelic; Microcephaly 17, primary, autosomal recessive (MIM#617090)) PMID:27453578 PMID:27503289
- GABRG2 (gamma-aminobutyric acid type A receptor subunit gamma2): green, (monoallelic; Epileptic encephalopathy, early infantile, 74 618396; Epilepsy, generalized, with febrile seizures plus, type 3 607681) PMID:11326274 PMID:11326275
- ARSA: green, (biallelic; Metachromatic leukodystrophy, MIM# 250100)
- ZNF423: amber, (both monoallelic and biallelic; Joubert syndrome 19, OMIM# 614844)
- MAP2K1: green, (monoallelic; Cardiofaciocutaneous syndrome 3, MIM# 615279) PMID:16439621 PMID:17551924
- SMARCE1: green, (monoallelic; Coffin-Siris syndrome 5, MIM# 616938) PMID:22426308 PMID:23906836
- TET3: green, (both monoallelic and biallelic; Beck-Fahrner syndrome MIM#618798) PMID:31928709
- MFF: green, (biallelic; Encephalopathy due to defective mitochondrial and peroxisomal fission 2, MIM# 617086) PMID:22499341 PMID:26783368
- PLA2G6: green, (biallelic; Infantile neuroaxonal dystrophy 1 MIM#256600; Neurodegeneration with brain iron accumulation 2B MIM#610217) PMID:20301718
- SRRM1: green, (monoallelic; Neurodevelopmental disorder, MONDO:0700092, SRRM1-related) PMID:41145827
- CLCNKA: red, (other; Bartter syndrome, type 4b, digenic, MIM#613090) PMID:18310267 PMID:29254190
- PPFIA2: green, (monoallelic; Neurodevelopmental disorder, MONDO:0700092, PPFIA2 related) PMID:41044885
- AKR1C2: red, (biallelic; 46XY sex reversal 8, MIM#614279)
- BRD4: green, (monoallelic; Cornelia de Lange syndrome) PMID:29379197 PMID:30302754
- DYM: green, (biallelic; Dyggve-Melchior-Clausen disease, MIM#223800)
- WDR11: green, (biallelic; Neurodevelopmental disorder, MONDO:0700092, WDR11-related) PMID:34413497 PMID:20887964
- ORC6: red, (biallelic; Meier-Gorlin syndrome 3; OMIM #613803)
- LEO1: green, (monoallelic; neurodevelopmental disorder MONDO:0700092, LEO-1 related) PMID:38965372
- H4C6: amber, (monoallelic; Neurodevelopmental disorder, MONDO:0700092, HIST1H4F-related)
- WWP1: red, (monoallelic; Neurodevelopmental disorder, MONDO:0700092, WWP1-related) PMID:41786693 PMID:32699206
- SLC35B2: amber, (biallelic; Leukodystrophy, hypomyelinating, 26, with chondrodysplasia, MIM# 620269) PMID:35325049
- TUBA8: red, (biallelic; Cortical dysplasia, complex, with other brain malformations 8, MIM# 613180) PMID:19896110 PMID:31481326
- XRCC4: green, (biallelic; Short stature, microcephaly, and endocrine dysfunction MIM#616541, MONDO:0014686) PMID:25728776 PMID:25872942
- RNASEH2B: green, (biallelic; Aicardi-Goutieres syndrome 2, MIM# 610181)
- PIP5K1C: green, (monoallelic; Neurodevelopmental disorder with intellectual, visual, and language impairment MIM#621635) PMID:37451268
- PRSS12: amber, (biallelic; Intellectual disability, PRSS12 related MIM#249500) PMID:12459588 PMID:22090715
- TTC19: green, (biallelic; Mitochondrial complex III deficiency, nuclear type 2, MIM#615157) PMID:21278747 PMID:23532514
- PPP1R15B (protein phosphatase 1 regulatory subunit 15B): green, (biallelic; Microcephaly, short stature, and impaired glucose metabolism 2, MIM# 616817) PMID:38159565 PMID:26159176
- PDE2A: amber, (biallelic; Paroxysmal dyskinesia; Intellectual developmental disorder with paroxysmal dyskinesia or seizures, MIM# 619150) PMID:32467598 PMID:32196122
- TAF4: green, (monoallelic; Intellectual developmental disorder, autosomal dominant 73, MIM# 620450) PMID:33875846 PMID:28191890
- ASXL1: green, (monoallelic; Bohring-Opitz syndrome , MIM#605039) PMID:29446906 PMID:21706002
- ACAD9: green, (biallelic; Mitochondrial complex I deficiency, nuclear type 20 MIM#611126) PMID:30025539
- NEXMIF: green, (x-linked; Mental retardation, X-linked 98, MIM# 300912) PMID:27358180
- MDGA1: amber, (biallelic; Neurodevelopmental disorder, MONDO:0700092, MDGA1-related) PMID:41862769 PMID:40585099
- HSPG2 (heparan sulfate proteoglycan 2): green, (biallelic; Schwartz-Jampel syndrome, type 1, MIM#255800)
- TTC14: red, (biallelic; Neurodevelopmental disorder, MONDO:0700092, TTC14-related) PMID:42572047
- MTFMT: green, (biallelic; Combined oxidative phosphorylation deficiency 15, MIM# 614947; Mitochondrial complex I deficiency, nuclear type 27, MIM# 618248) PMID:21907147 PMID:23499752
- EFNB1: red, (other; Craniofrontonasal dysplasia, MIM# 304110)
- AP1S1: green, (biallelic; MEDNIK syndrome, MIM# 609313) PMID:30244301 PMID:24754424
- CNOT2: green, (monoallelic; Intellectual developmental disorder with nasal speech, dysmorphic facies, and variable skeletal anomalies	618608) PMID:31512373 PMID:31145527
- SMG6: red, (unknown)
- HLCS: green, (biallelic; holocarboxylase synthetase deficiency MONDO:0009666) PMID:18974016 PMID:18429047
- NRXN2: red, (monoallelic; Autism) PMID:21424692 PMID:30709877
- ATP7A: green, (x-linked; Menkes disease MIM#309400)
- EXOSC3: green, (biallelic; Pontocerebellar hypoplasia, type 1B, MIM# 614678) PMID:22544365 PMID:23975261
- GPAA1: green, (biallelic; Glycosylphosphatidylinositol biosynthesis defect 15, MIM# 617810) PMID:29100095
- CTNND2: green, (monoallelic; Neurodevelopmental disorder, MONDO:0700092, CTNND2-related) PMID:25839933 PMID:29127138
- SMARCD1: green, (monoallelic; Neurodevelopmental disorder MONDO:0700092, SMARCD1-related)
- TMTC3: green, (biallelic; Lissencephaly 8 (MIM#617255)) PMID:27773428 PMID:28973161
- APC2: green, (biallelic; Cortical dysplasia, complex, with other brain malformations 10, MIM#618677) PMID:31585108
- AQP4: amber, (biallelic; Megalencephalic leukoencephalopathy with subcortical cysts 4, remitting MIM#620448) PMID:37143309
- PLAAT3: green, (biallelic; Lipodystrophy, familial partial, type 9, MIM# 620683)
- KCNMA1 (potassium calcium-activated channel subfamily M alpha 1): green, (both monoallelic and biallelic; Cerebellar atrophy, developmental delay, and seizures, MIM# 617643; Paroxysmal nonkinesigenic dyskinesia, 3, with or without generalized epilepsy, MIM#609446) PMID:27567911 PMID:29545233
- AUTS2: green, (monoallelic; Intellectual developmental disorder, autosomal dominant 26, MIM# 615834) PMID:23332918 PMID:25205402
- GLRA2: green, (x-linked; Intellectual developmental disorder, X-linked, syndromic, Pilorge type, MIM# 301076) PMID:26370147 PMID:20479760
- ERLIN2: green, (biallelic; Spastic paraplegia 18, autosomal recessive, MIM#611225)
- NONO: green, (x-linked; Intellectual developmental disorder, X-linked syndromic 34 - MIM#300967) PMID:26571461 PMID:27329731
- PEPD: green, (biallelic; Prolidase deficiency MIM#170100) PMID:26110198 PMID:32455636
- SREBF2: amber, (monoallelic; Neurocutaneous syndrome, MONDO:0042983, SREBF2-related) PMID:38847193
- EDNRB: red, (both monoallelic and biallelic; Waardenburg syndrome, type 4A, MIM#277580)
- EMC1 (ER membrane protein complex subunit 1): green, (both monoallelic and biallelic; Cerebellar atrophy, visual impairment, and psychomotor retardation, MIM#	616875) PMID:26942288 PMID:29271071
- WDR18: red, (monoallelic; Cornelia de Lange syndrome - MONDO:0016033)
- AHI1: green, (biallelic; Joubert Syndrome 3 OMIM #608629) PMID:15322546 PMID:16453322
- GLRA1: red, (both monoallelic and biallelic; Hyperekplexia 1, MIM# 149400)
- ZFTRAF1: green, (biallelic; Neurodevelopmental disorder and microcephaly, MONDO:0700092, CYHR1-related)
- ATP2A2: red, (monoallelic; Darier disease, MIM#124200)
- GRM7: green, (biallelic; Epilepsy, microcephaly, developmental delay; neurodevelopmental disorder with seizures, hypotonia, and brain imaging abnormalities (NEDSHBA), MIM#618922) PMID:32286009 PMID:32248644
- ZSCAN10: green, (biallelic; Syndromic disease MONDO:0002254)
- UBE2A: green, (x-linked; Mental retardation, X-linked syndromic, Nascimento-type (MIM#300860)) PMID:24053514 PMID:16909393
- NAA15: green, (monoallelic; Intellectual developmental disorder, autosomal dominant 50, with behavioral abnormalities - MIM#617787) PMID:33103328 PMID:29656860
- TCF4: green, (monoallelic; Pitt-Hopkins syndrome MONDO:0012589) PMID:22934316
- ARHGAP35: green, (monoallelic; neurodevelopmental disorder, ARHGAP35-related MONDO#0700092) PMID:33057194
- PPOX: red, (monoallelic; Porphyria variegata, MIM#176200)
- COG8: green, (biallelic; Congenital disorder of glycosylation, type IIh, MIM# 611182) PMID:17220172 PMID:28619360
- MAT1A: green, (both monoallelic and biallelic; Hypermethioninemia, persistent, autosomal dominant, due to methionine adenosyltransferase I/III deficiency MIM#250850; Methionine adenosyltransferase deficiency) PMID:27604308 PMID:7560086
- ERI1: green, (biallelic; Hoxha-Aliu syndrome, MIM# 620662) PMID:37352860
- ATP2B2: green, (monoallelic; Neurodevelopmental Disorder, MONDO:0700092, ATP2B2-related)
- KANSL1: green, (monoallelic; Koolen-De Vries syndrome (MIM#610443)) PMID:22544363
- PTDSS1: green, (monoallelic; Lenz-Majewski hyperostotic dwarfism MIM#151050) PMID:24241535 PMID:29341480
- UNC13C: amber, (biallelic; Neurodevelopmental disorder, MONDO:0700092) PMID:41399760
- SCN11A: red, (monoallelic; Neuropathy, hereditary sensory and autonomic, type VII, MIM#615548)
- SHMT2: green, (biallelic; Neurodevelopmental disorder with cardiomyopathy, spasticity, and brain abnormalities (NEDCASB), MIM#619121; Congenital microcephaly) PMID:33015733
- IFIH1: green, (monoallelic; IFIH1-related type 1 interferonopathy MONDO:0700262) PMID:20301648 PMID:25620204
- CBY1: green, (biallelic; intellectual disability; cerebellar ataxia) PMID:33131181 PMID:25103236
- SCN3A: green, (monoallelic; Epilepsy, familial focal, with variable foci 4, MIM# 617935; Epileptic encephalopathy, early infantile, 62, MIM# 617938) PMID:32515017
- NEDD4L: green, (monoallelic; Periventricular nodular heterotopia 7, MIM#617201)
- TMEM161B (transmembrane protein 161B): green, (biallelic; Neurodevelopmental disorder, MONDO:0700092, TMEM161B-related) PMID:37486637 PMID:36669109
- GTPBP2: green, (biallelic; Jaberi-Elahi syndrome, MIM#617988) PMID:26675814 PMID:29449720
- EDEM3: green, (biallelic; Congenital disorder of glycosylation, type 2V, MIM# 619493) PMID:34143952
- PRKDC: red, (biallelic; Immunodeficiency 26, with or without neurologic abnormalities, MIM#615966) PMID:19075392 PMID:23722905
- FGFR3: green, (both monoallelic and biallelic; CATSHL syndrome 610474; Hypochondroplasia 146000)
- CA2: green, (biallelic; Osteopetrosis, autosomal recessive 3, with renal tubular acidosis, MIM#259730)
- PPP2R1A: green, (monoallelic; Mental retardation, autosomal dominant 36, MIM#616362; Microcephaly-corpus callosum hypoplasia-intellectual disability-facial dysmorphism syndrome, MONDO:001460) PMID:26168268 PMID:33106617
- PPP2R2B: amber, (monoallelic; Neurodevelopmental disorder MONDO:0700092, PPP2R2B-related) PMID:25356899 PMID:39565297
- EIF3A: green, (monoallelic; Syndromic disease (MONDO:0002254), EIF3A-related) PMID:41033306
- SPTAN1: green, (monoallelic; Developmental and epileptic encephalopathy 5, MIM# 613477) PMID:20493457 PMID:22258530
- NDUFA8: amber, (biallelic; Mitochondrial complex I deficiency, nuclear type 37- 619272; Epilepsy) PMID:32385911 PMID:33153867
- COG1: green, (biallelic; Congenital disorder of glycosylation, type IIg, MIM# 611209) PMID:16537452 PMID:19008299
- PEX11B: green, (biallelic; Peroxisome biogenesis disorder 14B MIM#614920) PMID:28129423 PMID:22581968
- BDNF: red, (monoallelic; Central hypoventilation syndrome, congenital, MIM#209880)
